Organism: Homo sapiens
Source: Harmonizome dataset DisGeNET Gene-Disease Associations
Set type: disease
Association: gene-disease associations curated from genetic association studies
Measurement: genetic association by data aggregation from genome-wide association and other genetic association studies

Genes (12):
- ANXA6 (annexin A6)
- CD274 (CD274 molecule)
- EGFR (epidermal growth factor receptor)
- ESR1 (estrogen receptor 1)
- MTOR (mechanistic target of rapamycin kinase)
- PGR (progesterone receptor)
- REN (renin)
- RPS6 (ribosomal protein S6)
- STAT3 (signal transducer and activator of transcription 3)
- TSC1 (TSC complex subunit 1)
- TSC2 (TSC complex subunit 2)
- UBASH3B (ubiquitin associated and SH3 domain containing B)

Gene list: Pulmonary Lymphangioleiomyomatosis
Link: https://www.disgenet.org/browser/0/1/0/C0349649
